Organism: Homo sapiens
Source: Enrichr library lncHUB lncRNA Co-Expression
Set type: genes whose expression correlates most with the named gene across public RNA-seq samples
Resource: https://amp.pharm.mssm.edu/lnchub/

Genes (100):
PPP1R14A, RBPMS2, RAB9B, FERMT2, LPP, CDC42EP3, LIMS2, CALD1, MYLK, MRGPRF, FLNC, CACNA1C, SVIL, PRUNE2, PLN, SGCA, ILK, CPED1, FILIP1L, TGFB1I1, AOC3, RASL12, PDLIM3, KCNMB1, ARHGAP10,
KCNMA1, PRELP, POPDC2, TACR2, STON1, SYNPO2, DMD, PRKG1, VCL, ACTA2, TPM1, PGM5, TAF10, MYOCD, DACT3, MYL9, POPDC1, RAP1A, TSPAN2, LMOD1, ADCY5, JPH2, FLNA, SMTN, HSPB6,
PALLD, STON1-GTF2A1L, DMPK, NDE1, FBXO32, KANK2, TPM2, FBXL22, CNN1, SORBS1, PDZRN3, NEXN, NIBAN1, DSTN, PPP1R12B, C8orf88, PARVA, PPP1R12A, PCSK7, CSRP1, ANTXR2, SLMAP, RAB23, DIXDC1, IRAG1,
SYNM, ACTG2, TRPC4, SLC8A1, CFL2, MYH11, FOXF1, BAG2, PDLIM7, EML1, INPP5A, FILIP1, GTF2A1L, TNS1, SPEG, ITGB1BP2, FYCO1, ASB2, ITGA8, CASQ2, ACTN1, MAP3K20, TAGLN, MSRB3, DES

Set: MYLK-AS1
